microRNA family: miR-493-5p
Species: Homo sapiens
Database: TargetScan Human 7.2
Method: predicted from conserved seed matches in 3' UTRs; 8mer sites are usually the strongest, then 7mer-m8 and 7mer-A1

Predicted targets whose best site is 7mer-a1 (158):
ABR, ACTR10, ADNP, AGFG1, AKAP1, ANGEL2, ANP32B, ARIH1, ATP5MK, BNC2, BSN, C19orf44, CBX8, CENPP, COL8A1, CPSF1, CRISPLD2, CSRNP3, CTDNEP1, CUL3, CYFIP2, CYRIB, DCLRE1C, DCUN1D3, DENR,
DMD, DNAJA2, DNM1L, DRC5, DYRK4, EGFR, EIF4B, EIF4E, ELMO1, EMSY, ENTREP2, ERN1, ETV5, FBXL3, FBXO21, FGF7, FLRT2, FLT3LG, FTO, FXR1, FZD3, GDNF, GOLGA1, GRIN2A, HECW2,
HHIP, HID1, HIF1A, HNRNPDL, HSPD1, IGSF10, IPO7, ITGA10, KCND3, KDELR2, KDM2B, KDM3A, KLF7, LAMP1, LMNB2, LRRC40, LZTS2, MARK4, MCTP1, MEMO1, MEX3A, MFN1, MRPL49, MYCL, NETO2,
NFATC2, NFKBIA, NOL7, NRK, NUDT21, ORC4, OSBP2, PIMREG, PITPNM3, POLH, PPM1A, PRR12, RAB10, RAB5C, RBBP5, RBM23, RDX, ROCK1, ROPN1, RPL29, RRP1B, RXRA, SACK1B, SCAMP5, SCRIB,
SCRN1, SCYL1, SEPTIN7, SERTAD4, SERTM1, SETD1A, SETD1B, SF3B3, SFXN5, SHC3, SHISA6, SHOC2, SLC35D1, SLC6A6, SLC7A14, SLF2, SMARCA5, SMARCC1, SNRPB2, SOCS5, SP1, SPNS2, STAT5B, STIM2, STK24,
STRN, STX16, SUFU, SUSD6, SWAP70, SYVN1, TBC1D8, TCF21, THAP11, TLK1, TMEM151B, TMEM170A, TSPAN3, TXNDC17, UBE2F, USP14, USP6NL, VANGL2, WWC1, XKR4, XPO4, YARS2, ZBTB16, ZBTB20, ZBTB7A,
ZNF507, ZNF618, ZNF638, ZNF641, ZNF704, ZNF831, ZZEF1, ZZZ3

Predicted targets whose best site is 7mer-m8 (407):
AAR2, ABHD17A, ABI2, AC012215.1, ACAP2, ADAM23, ADAMTSL1, ADARB2, ADGRL3, AGO1, ANKRD28, ANKRD50, ANKRD52, ANO4, APBB1IP, ARFGEF1, ARHGAP12, ARHGAP5, ARHGEF17, ARPC3, ASB7, ASXL2, ATAD2, ATAD5, ATP2A2,
ATP5F1A, ATP5F1B, ATXN2, AXIN1, B3GAT2, BACE1, BAZ1B, BAZ2A, BCOR, BHLHE41, BMPR1A, BPTF, BRD7, BRMS1L, BTAF1, BTG1, BTG2, C3orf80, C4orf46, CAMKK2, CASD1, CCDC85C, CCDC93, CCNG2, CCNT2,
CCNY, CDC73, CDH2, CDK12, CELF2, CENATAC, CHMP1B, CHSY3, CHUK, CISD3, CITED2, CLASP1, CLPX, CMTM4, CNNM2, COBLL1, COG3, CREB1, CREBBP, CRTC1, CSNK1A1, CSPP1, CTDSPL2, CTNND1, CTNND2,
CXADR, CYTH3, DAB2IP, DCUN1D1, DDX3X, DDX5, DDX50, DENND2B, DGKD, DGKH, DIMT1, DIP2A, DKK2, DNAJC13, DNAJC14, DNAJC21, DNMT3A, DRGX, E2F3, EFNA4-EFNA3, EIF5A2, ELF1, ELF3, ENTPD6, EOMES,
EPG5, ETF1, ETV3, EVI5, EXPH5, EXT1, FAM204A, FAM76B, FBRS, FBXO32, FBXO33, FBXW11, FGF19, FLNB, FMNL2, FNIP1, FOXO3, FRMPD3, FRMPD4, FUT9, GABPB2, GABRA1, GAD1, GAS1, GBF1,
GCA, GCLC, GFRA2, GIT1, GJC1, GLUL, GNB4, GNPTAB, GOLM2, GPC4, GPR37L1, GPRIN3, GRAMD1B, GREM1, GRIN2B, GRIN3A, GRM5, GSKIP, HEMGN, HERPUD2, HIC2, HIPK1, HIVEP3, HMGCS1, HMX3,
HNRNPA3, HP1BP3, HSPA12A, HTR2A, IGSF1, IGSF9B, IKZF1, IL1A, IMPACT, ING1, INSM2, INSR, INTS8, IRF1, IRX3, ITPRIPL2, JAKMIP2, KAZN, KCMF1, KCNIP4, KCNJ10, KCNK1, KCNK5, KDM5B, KDM6A,
KIF1B, KIF2A, KLF3, L1CAM, LIN52, LMBR1, LMO3, LMTK2, LPCAT1, LPP, LRP6, LRRC55, LRRC8C, LRRTM3, LRWD1, LSAMP, LTBP3, LZTS1, MADD, MAML2, MAML3, MAP7, MAPK1, MARK1, MBD2,
MBNL3, MCTS1, MED1, MED13, MED17, MED26, MEF2C, METTL21A, METTL8, MFSD6, MGAT3, MINDY2, MON2, MTDH, MTMR3, MTPAP, MXD1, MYCBP2, MYLK2, NADK, NAV2, NCAPH, NCOA1, NCOA7, NECTIN4,
NEGR1, NETO1, NIPBL, NLGN1, NMNAT2, NOL4L, NPAS3, NR2C2, NRDE2, NRG2, NRXN3, NSUN4, NUDT4, ONECUT2, OPCML, ORMDL2, OTUB1, OVOL1, PAIP1, PANK3, PARP8, PBX1, PBX3, PCDH18, PCNP,
PCNX1, PDE1C, PDE4D, PDE7B, PDGFA, PDGFC, PDK4, PDPK1, PDPN, PDS5A, PFN2, PHAF1, PHF12, PHF2, PIGV, PIK3C3, PIK3R1, PIKFYVE, PITPNM2, PKIA, PLEKHA7, PLEKHA8, PLEKHG3, POU3F1, PPP1R10,
PPP1R2, PPP2R2C, PPP2R5C, PPP2R5D, PPP3CB, PPTC7, PREX1, PRKCA, PRPF38B, PSD2, PUM2, PURG, RAB11FIP1, RAB2A, RASAL2, RASD1, RASGRP1, RBIS, REEP1, RIC1, RIMS3, RNF150, RNF181, RNF185, RNF214,
ROBO2, ROR2, RORA, RPE, RPS6KA3, RPS6KA5, RUNX1T1, RYBP, SALL1, SAT1, SCML2, SCN1A, SCYL3, SDC2, SEC63, SEL1L, SERPINB7, SETD7, SH2D3C, SIPA1L3, SLC10A7, SLC22A23, SLC25A12, SLC25A26, SLC26A4,
SLIT2, SMC6, SMG1, SNIP1, SOX1, SPAST, SPEN, SPIRE2, SPRED2, SPRYD3, SRF, SRGAP1, SRPX, SRSF10, SRSF11, SRSF3, SSBP2, STAM, STARD13, STK4, STUM, SV2B, SVEP1, SYNE1, TANC2,
TAOK3, TBC1D4, TCF4, TCF7L2, TLE4, TM2D3, TM9SF3, TMEM132B, TMEM26, TMPO, TMTC1, TNFSF11, TNIK, TNKS2, TOGARAM2, TOR1AIP2, TRAM2, TRHDE, TRIM2, TRIP10, TSC22D2, TSLP, TTN, UBE2E2, UBE2G1,
UBE2Q1, UBE2V2, UBE3A, UBN2, UBP1, UNC5D, USP2, USP32, USP8, VGLL3, VGLL4, VPS35, VSX2, WDR37, WDR43, WNT5A, XPO7, YIPF4, YY1, ZBTB11, ZC3H6, ZFAND5, ZFX, ZMIZ2, ZMYND19,
ZNF281, ZNF385B, ZNF436, ZNF516, ZNF532, ZNF706, ZNF800

Predicted targets whose best site is 8mer (231):
ABTB2, AC012360.2, ACTR1B, AFF3, AHDC1, AK5, AKAP12, AKAP6, ANK2, ANKRD12, ANKRD17, ANKRD61, AP3S1, APOO, ARHGAP44, ARID1B, ARK2N, ATAD2B, ATG14, BASP1, BBX, BCL7A, BRD10, BRINP1, CACNB2,
CADM2, CAMK2N1, CAMSAP2, CARM1, CARTPT, CDH11, CHRM2, CKS2, CLSTN1, CPLX2, CPNE3, CRTAP, CWC25, CXXC4, DAB1, DACH1, DENND4C, DGKI, DHX36, DIP2C, DLG2, DLL1, DORIP1, EED, EIF5B,
ELMO2, EMILIN2, EML6, ENAH, ENDOD1, EPHA7, ESRP2, ESRRG, ETNK1, FAM133B, FAT3, FBRSL1, FBXL4, FGD4, FGF2, FLJ00104, FOXJ3, FUBP1, FZD4, FZD5, GABRA5, GABRB1, GABRG2, GALNT10, GART,
GATA2, GDF6, GGACT, GNB1, GNG11, GOLM1, GPR176, GPR63, GREM2, GRID2, GTF2IRD1, HELZ, HIVEP2, HK2, HMGCR, HMGXB4, HNRNPA0, HS3ST3B1, ITGB1, KAT6A, KCNAB1, KCNJ6, KCTD15, KIAA0408, KIAA1671,
KIF18A, KIF24, KPNA4, LARP4, LIMCH1, LRIG1, LRP12, MALT1, MAP1B, MAP2K6, MAP3K1, MAP3K2, MAP4K3, MARCKS, MARS1, MBD5, MBNL2, MED13L, MINAR1, MLLT10, MSH2, MSH6, MTSS1, MYT1L, NAA25,
NAB1, NDNF, NDST1, NDUFC2, NECAB1, NECTIN3, NEO1, NLGN3, NMT1, NR1D2, NSG2, NSL1, NUCLEOLIN, NUDCD1, NUDT17, NUFIP2, OSBPL6, P4HA1, PAG1, PALS2, PAPLN, PAPSS2, PARVA, PAX9, PDE11A,
PGRMC2, PITX2, POU4F1, PPP1CC, PPP3CA, PRDM12, PRKD3, PSD3, PSMD11, PTCH1, PTPRD, PURB, RAB3C, RAD52, RALGPS1, RAPGEF2, RASL11B, RASSF8, RBM12, RBM26, REEP5, RFTN2, RGS10, RGS17, RNF125,
RREB1, SBNO1, SCAMP2, SERTAD2, SETD9, SH2B3, SIN3A, SLC35E1, SLC71A1, SLC8A1, SNX9, SOCS7, SOX5, SP3, SP4, SPINT2, SRPK2, STT3B, SUV39H1, SYNE2, TBC1D22B, TBC1D30, TFR2, TGFBRAP1, THBS1,
THSD7A, TIA1, TMED7, TMEM106B, TMEM170B, TMEM178B, TNFAIP8, TNRC6B, TOP2B, TOX3, TPM3, TRAF3IP2, TRPS1, TTC7B, UCK2, UNC5C, USP7, VAMP2, VASH2, VPS13D, VSIG1, WASF3, WBP11, ZC3H12B, ZFHX3,
ZIC2, ZMIZ1, ZMYM5, ZMYND8, ZNF148, ZNF384
